GO term: icosatetraenoic acid binding
Species: Mus musculus
Database: Gene Ontology annotations
Description: Binding to icosatetraenoic acid, any straight-chain fatty acid with twenty carbon atoms and four double bonds per molecule.
Identifier: GO:0050543
Synonyms: eicosatetraenoic acid binding
Parent terms: is a long-chain fatty acid binding
Child terms with annotated genes: arachidonate binding (9)
Aspect: molecular function
Evidence codes: IEA electronic annotation; ISO sequence orthology

Genes annotated directly (1):
- Fabp3 (fatty acid binding protein 3, muscle and heart): enables, ISO; IEA

Further genes annotated to more specific terms (9):
Gpr31b, Pparg, Snca, Cyp4a14, Hnf4a, Tmem175, Stx3, Cyp4f14, Alox5ap
